Organism: Arabidopsis thaliana
Source: AGRIS AtRegNet (part 4 of 4)

DAP-seq targets, PMID 27203113, continued:
cPT4, CR88, CRCK1, CRCK2, CRD1, CRF1, CRF12, CRF2, CRF3, CRF4, CRF5, CRF6, CRF7, CRF8, CRK10, CRK12, CRK15, CRK18, CRK2, CRK20, CRK23, CRK26, CRK3, CRK31, CRK32,
CRK4, CRK42, CRR21, CRR28, CRR3, CRR42, CRSH, CRT1, CRT1b, CRY1, CS26, CSDP1, CSI1, CSLA02, CSLB02, CSLB03, CSLB04, CSLB06, CSLC04, CSLC12, CSLC5, CSLC6, CSLD2, CSLD4, CSLD6,
CSLE1, CSLG1, CSLG3, CSN6A, CSN6B, CSP3, CSP41A, CSR1, CST, CSY1, CSY2, CTC1, CTF2A, CTL2, CTR1, CUC1, CUC2, CUC3, CUE1, CUL4, CWINV2, CWINV5, CWLP, CXE12, CXE13,
CXE16, CXE17, CXE18, CXE20, CXIP1, CXIP2, CYCA3;2, CYCB2;3, CYCD2;1, CYCD4;2, CYCD5;1, CYCH;1, CYCJ18, CYCP1;1, cycp3;1, CYCP3;2, CYN, CYP38, CYP702A8, CYP705A1, CYP705A20, CYP705A23, CYP705A9, CYP706A1, CYP706A4,
CYP706A7, CYP707A1, CYP707A2, CYP707A3, CYP707A4, CYP708A2, CYP709B2, CYP710A2, CYP714A1, CYP714A2, CYP716A2, CYP718, CYP71A16, CYP71A19, CYP71A21, CYP71A26, CYP71B10, CYP71B13, CYP71B2, CYP71B21, CYP71B22, CYP71B27, CYP71B31, CYP71B33, CYP71B37,
CYP71B5, CYP71B6, CYP72A15, CYP72C1, CYP735A2, CYP76C1, CYP76C2, CYP76C3, CYP76C4, CYP76C7, CYP76G1, CYP77A4, CYP77A6, CYP77A9, CYP77B1, CYP78A5, CYP78A7, CYP78A9, CYP79B2, CYP79F2, CYP81D1, CYP81D2, CYP81D3, CYP81D4, CYP81D5,
CYP81D8, CYP81F2, CYP81F3, CYP81F4, CYP82G1, CYP84A4, CYP86A1, CYP86A2, CYP86A4, CYP86A8, CYP89A2, CYP89A3, CYP89A9, CYP90D1, CYP91A2, CYP94B1, CYP94B2, CYP94B3, CYP94D1, CYP94D2, CYP96A4, CYP96A5, CYP97B3, CYP98A3, CYP98A9,
CYSB, CYT1, CYTC-2, DAA1, DABB1, DAD1, DAL1, DAN1, DAU2, DAW1, DBP1, DCI1, DCL1, DCL4, DCP2, DCP5, DCP5-L, DDF1, ddf2, DEAR2, DEAR3, DEG1, DEG10, DEG3, DEG7,
DELTA-OAT, DELTA-TIP, DEP, DET2, DFB, DFL1, DFL2, DFO, DGAT3, DGK1, DGK7, DGL, DGL1, DGR2, DGS1, DHAR1, DHAR3, DHDPS1, DHNAT2, DHS1, DHS2, DI21, DIC2, DIC3, DIM1A,
DIN10, DIN11, DIN4, DIP2, DIS2, DiT1, DIT2.1, DiT2.2, DJ1A, DJ1B, DJ1D, DJ1F, DL1C, DL1D, DL1E, DMR6, DND1, dNK, DOF1, DOF2, DOF2.4, DOF4.7, DOF6, DOG1, DOT1,
DOT5, DOX1, DPA4, DPBF2, DRB3, DREB1A, DRH1, DRM2, DRP3B, DRP5A, DRS1, DRT100, DRT102, DRT112, DSI-1VOC, DSS1(I), DSS1(V), DTX35, DUF2, DUR3, DWF4, DXPS1, DYL1, E1 ALPHA, E13L3,
E2F3, EB1a, EB1B, EBP, EC1.4, ECI1, ECP63, ECR1, ECT5, EDA10, EDA11, EDA12, EDA18, EDA3, EDA30, EDA31, EDA34, EDA4, EDA40, EDA6, EDA8, EDA9, EDD1, EDE1, EDF3,
EDL3, EDS16, EER5, EFE, EGL3, EHB1, EID1, EIF2, EIF2 ALPHA, EIF3E, EIF4A-III, EIF4B2, EIF4G, eIFiso4G1, eIFiso4G2, EIL1, EIR1, ELC, ELC-Like, ELF4-L1, ELF5, ELF7, ELI3-1, ELI3-2, ELIP2,
ELM1, ELO3, emb1129, EMB1135, EMB1144, emb1187, EMB1241, EMB1270, EMB1303, emb1379, EMB1467, emb1473, emb1513, EMB1586, EMB175, EMB1789, emb1796, EMB1865, EMB1873, EMB1895, EMB1923, EMB1968, emb1997, emb2184, EMB2219,
EMB2261, EMB2271, EMB2279, EMB2296, EMB2369, emb2386, EMB2421, emb2444, emb2458, EMB2654, EMB269, EMB2730, emb2731, emb2742, EMB2752, EMB2754, EMB2756, EMB2765, EMB2766, EMB2770, EMB2771, EMB2795, EMB2820, EMB3003, EMB3103,
EMB3114, EMB3119, EMB3123, EMB3126, EMB3127, EMB3129, EMB3131, EMB3135, EMB3136, EMB3143, EMB3147, EMB93, EME1A, EMP1, ENODL1, ENODL14, ENODL15, ENODL16, ENODL17, ENODL19, ENODL2, ENODL3, ENODL6, ENODL8, ENODL9,
EP3, EPC1, EPF1, EPR1, ERD1, ERD10, ERD2, ERD3, ERD5, ERD7, ERDL6, ERF-1, ERF10, ERF104, ERF11, ERF12, ERF13, ERF14, ERF2, ERF3, ERF38, ERF4, ERF53, ERF6, ERF7,
ERF71, ERF8, ERF9, ERL1, ERO2, ERS1, ERS2, ESC, ESE2, ESE3, ESK1, ESL1, ESP3, ESR1, ET2, ETC1, ETFBETA, ETP1, ETR2, EULS3, EX1, EXGT-A3, EXL2, EXL3, EXL4,
EXL5, EXL7, EXLA2, EXO70B1, EXO70B2, EXO70C1, EXO70D1, EXO70D3, EXO70H4, EXO70H7, EXO84B, EXP3, EXPA10, EXPA11, EXPA12, EXPA13, EXPA14, EXPA15, EXPA16, EXPA19, EXPA20, EXPA21, EXPA4, EXPA5, EXPA8,
EXPA9, EXPB1, EXPB2, EXPB3, EXT3, F3H, F8H, FAB1, FAB1D, FAC1, FACE2, FAD2, FAD3, FAD6, FAD8, FAR5, FAS2, FBA1, FBA4, FBA5, FBA7, FBH1, FBH2, FBH3, FBH4,
FBL17, FBP7, FBW2, FCA, FCLY, FD, FD1, FD3, FDH, FDM3, FEI2, FER, FER1, FER2, FER3, FER4, FEZ, FH19, FH3, FH4, FH6, FH8, FHY1, FIB2, FIM1,
FIO1, FIP1, FIP1[V], FIP2, FKBP15-2, FKD1, FLA1, FLA10, FLA12, FLA13, FLA15, FLA16, FLA17, FLA18, FLA2, FLA20, FLA7, FLA8, FLA9, FLC, FLS1, FLS6, FLU, FMO, FMO GS-OX3,
FMO GS-OX4, FMO GS-OX5, FOLT1, FOP1, FP3, FPF1, FRA8, FRB1, FRI, FRL1, FRL2, FRO1, FRO2, FRO3, FRS11, FRS2, FRS3, FRS5, FRS8, FRS9, FRU, FRUCT5, FSD1, FT1, FTRA1,
ftsh10, ftsh3, FTSH6, FTSZ1-1, FU, FUC95A, FUM1, FUT9, FVE, FY, FZL, FZR3, G18E, G2484-1, G4, G6PD2, G6PD5, GA20OX2, GA20OX3, GA2OX2, GA2OX4, GA2OX6, GA2OX8, GA3OX2, GA3OX4,
GAD3, GAD4, GAE1, GAE2, GAE3, GAE5, GAE6, GAF1, GAI, GalAK, GALS1, GALS2, GALS3, GAMMA CAL1, GAMMA CAL2, GAMMA-H2AX, GAMMA-TIP, GAMMA-VPE, GAMT1, GAMT2, GAPB, GAPCP-1, GAPCP-2, GATA1, GATA11,
GATA12, GATA14, GATA17, GATA19, GATA2, GATA29, GATA3, GATA4, GATA5, GATA6, GATA7, GATA9, GATL2, GATL3, GATL5, GATL6, GATL7, GAUT1, GAUT11, GAUT15, GAUT3, GAUT4, GAUT7, GAUT9, GBF1,
GBF6, GC2, GCL1, GCN2, GCR1, GDAP1, GDC1, GDPD4, GDPD5, GDU1, GDU3, GDU4, GDU6, GEK1, GEM, GER2, GEX3, GGP1, GGPS4, GGT2, GGT4, GH3.1, GH3.3, GH3.4, GH9A1,
GH9A4, GH9B1, GH9B13, GH9B18, GH9B5, GH9B6, GH9B7, GH9B8, GH9C2, GID1A, GID1B, GIK, GIL1, GILP, GIP1, GIS, GIS2, GK-1, GL22, GL3, GLC, GLCAK, GlcNAc1pUT1, GlcNAc1pUT2, GLDH,
GLDP2, GLIP2, GLIP6, GLK2, GLN1;4, GLOX1, GLP10, GLR1.1, GLR2.8, GLR2.9, GLR3.6, GLT1, GLX1, GLX2-5, GLY3, GLYI8, GMII, GolS1, GolS10, GolS3, GolS6, GONST2, GORK, GOS12, GP ALPHA 1,
GPAT1, GPAT4, GPAT6, GPAT7, GPAT8, GPDHC1, GPP1, GPRI1, GPT, GPT1, GPX5, GPX6, GR, GR-RBP1, GR-RBP3, GR1, GRF1, GRF12, GRF2, GRF3, GRF4, GRF5, GRF7, GRH1, GRI,
GRP-3, GRP16, GRP2, GRP23, GRP2B, GRP3S, GRP4, GRP5, GRP7, GRP9, GRX480, GRXS13, GS1, GSA1, GSK1, GSL05, GSL1, GSO2, GSTF10, GSTF5, GSTT2, GSTU13, GSTU15, GSTU6, GT-1,
GT18, GT2, GTA2, GTE7, GTE8, GTF2H2, GTL1, GulLO2, GulLO3, GulLO6, GUN1, GUN4, GUS1, GUS2, GXM2, GXMT1, GYRA, H2AXA, HA2, HA3, HA5, HAC5, HAG1, HAI1, HAI2,
HAI3, HAL3A, HAM1, HAM2, HAM3, HAT1, HAT14, HAT22, HAT3, HAT9, HB-1, HB-2, HB-3, HB-7, HB-8, HB16, HB17, HB18, HB22, HB23, HB24, HB25, HB26, HB27, HB28,
HB30, HB32, HB33, HB34, HB4, HB40, HB5, HB6, HBP1, HBP5, HBT, HCA2, HCAR, HCD1, HCEF1, HCF107, HCF136, HCF173, HCF243, HCHIB, HD1, HDA05, HDA08, HDA6, HDA7,
HDG1, HDG11, HDG9, HDH, HEB1, HEC1, HEC2, HEC3, HEME2, HEN4, HERK1, HEXO3, HFR1, HGPT, HHP3, HINT 2, HIP1, HIPP22, HIPP25, HIPP27, HIR1, HISN5B, HIT1, HIT3, HK3,
HKL1, HKL3, HKT1, HL, HLS1, HMA1, HMA3, HMA5, HMG1, HMGA, HMT-1, HMT3, HO2, HOG1, HOL2, HON4, HON5, Hop1, Hop2, HOS3-1, HP6, HPL1, HPR3, HPY2, HRD,
HRS1, HS1, HSC70-1, HSD3, HSD5, HSF1, HSF3, HSF4, HSFA1E, HSFA3, HSFA8, HSFA9, HSFB2A, HSFB3, HSFB4, HSK, HSL1, HSP101, HSP17.4, HSP23.6-MITO, HSP70, Hsp70-2, Hsp70b, HSP90.1, HSP93-III,
HSPRO2, HT1, HTA12, HTA7, HTB1, HTB11, HTB2, HTH, HTR12, HUA1, HUA2, HVA22A, HVA22C, HVA22D, HVA22E, HVA22H, HVA22K, HWI1, HWS, HXK2, HY5, HYH, HYR1, IAA10, IAA12,
IAA13, IAA19, IAA29, IAA30, IAA33, IAA5, IAA7, IAGLU, IAMT1, IAR1, IAR4, IBH1, IBR10, IBR3, IBS1, ICK1, ICK3, ICK5, ICL, ICME-LIKE1, ICME-LIKE2, ICR1, ICS2, ICU2, IDD1,
IDD11, IDD12, IDD4, IDL2, IDL5, IGMT1, IGPD, IKU2, ILL6, ILP1, ILR2, IMD1, IMD2, IMD3, IMK2, IMPA-1, IMPA-2, IMPA-7, IMPA-8, IMS1, IMS2, IND, INDH, INP1, INT2,
INVH, IP5PII, IPMI2, IPT1, IPT2, IPT3, IPT4, IPT5, IPT6, IPT7, iqd15, IQD16, iqd17, IQD18, IQD19, IQD20, iqd21, IQD22, IQD23, IQD24, IQD25, IQD26, IQD27, IQD3, IQD31,
iqd32, Iqd4, iqd8, IRE, IRE1A, IRT2, IRX12, IRX14, IRX14-L, IRX15-L, ISA1, ITPK4, J11, JAG, JAL34, JAR1, JAZ10, JAZ12, JAZ3, JAZ4, JAZ6, JMJD5, JMT, JP630, JRG21,
KAC2, KAI2, KAK, KAN, KAN2, KAN3, KAT1, KAT3, KCO2, KCO5, KCO6, KCR2, KCS1, KCS10, KCS2, KCS5, KDR, KDTA, KEA1, KEA2, KEA4, KEA6, KEG, KIN1, KIN11,
KIN2, KLCR1, KLCR3, KMS1, KNAT1, KNAT3, KNAT4, KNAT5, KNAT6, KNAT7, KNU, KOB1, KPHMT1, KRP2, KT1, KT2, KT5, KTI1, KUF1, KUOX1, KUP5, LAC1, LAC10, LAC12, LAC14,
LAC16, LAC3, LAC5, LAC8, LACS1, LACS3, LACS6, LARP1a, LARP1b, LARP1c, LARP6a, LARP6b, LARP6c, LAS, LAX1, LAZ5, LBA1, LBD11, LBD13, LBD18, LBD19, LBD20, LBD22, LBD29, LBD37,
LBD38, LBD4, LBD40, LBD9, LCBK2, LCR12, LCR25, LCR31, LCR35, LCR43, LCR48, LCR62, LCR66, LCR69, LCV3, LDL1, LEA, LEA14, LEA4-5, LEC1, LEC2, LECRKA4.1, LECRKA4.2, LEJ1, LETM2,
LEW3, LFR, LFY, LGO, LGT8, LGT9, LHB1B2, LHCA2, LHCB2.2, LHCB2.3, LHCB4.1, LHCB4.2, LHCB4.3, LHT1, LHT2, LIG1, LIL3:1, LIL3:2, LIN2, LINC2, LINC3, LINC4, LIP1, LLG3, LNG2,
LNO1, LOG1, LOG3, LOG6, LOH1, LOI1, LOL1, LOL2, LON1, LON3, LOV1, LOX3, LOX4, LOX5, LPA1, LPA3, LPA66, LPAT2, LPLAT1, LPPbeta, LPPepsilon1, LPR1, LpxK, LRL1, LRL2,
LRP1, LRR XI-23, LRX1, LRX2, LRX3, LSF1, LSH1, LSH10, LSH2, LSH4, LSH5, LSH6, LSH7, LSM3A, LSP1, LSU1, LSU2, LSU3, LTA2, LTI65, LTI78, LTL1, LTO1, LTP, LTP2,
LTP4, LTP5, LTPG2, LUL1, LUL3, LUL4, LUP1, LUP2, LUP5, LURE1.2, LURP1, LUT2, LYK2, LYK3, LYK4, LYK5, LYM1, LysoPL2, LZF1, M10, M17, MAA3, MAC5C, MAD1, MAF5,
MAG2, MAGO, MAK10, MAKR1, MAKR2, MAKR3, MAKR5, MAKR6, MAM1, MAMI, MAML-4, maMYB, MAN1, MAN2, MAN5, MAN7, MAP18, MAP65-8, MAP70-1, MAP70-2, MAP70-3, MAP70-5, MAPKKK14, MAPKKK15, MAPKKK16,
MAPKKK17, MAPKKK18, MAPKKK19, MAPKKK20, MAPKKK21, MAPR3, MAPR4, MAT3, MAX2, MBAC1, MBD13, MBD7, MBD8, MBD9, MBF1A, MC1, MC2, MC3, MC4, MC7, MC9, MCCA, MCM10, MCM4, MCM5,
MCM6, MCM8, MCM9, MCT1, MCT2, MDAR1, MDAR6, MDHAR, MDP40, MEB1, MEB2, MED22B, MEE15, MEE20, MEE21, MEE23, MEE25, MEE26, MEE27, MEE31, MEE32, MEE44, MEE48, MEE50, MEE51,
MEE55, MEE59, MEE62, MEE9, MEF18, MEF3, MEI1, MENG, MES1, MES10, MES15, MES16, MES17, MES3, MES5, MES6, MES7, MFP1, MFP2, MGD2, MGL, MGT10, MGT4, MGT5, MGT6,
MGT7, MGT9, MHX, MIF2, MIF3, Mik, MIND, MIR156c, MIR156h, MIR157a, MIR163, MIR164a, MIR165a, MIR166a, MIR166g, MIR168b, MIR169b, MIR169i, MIR171b, MIR172b, MIR2111b, MIR390a, MIR398a, MIR399b, MIR408,
MIR420, MIR777, MIR779, MIR825, MIR848, MIR868, MIRO2, MIZ1, MK, MKK10, MKK4, MKK5, MKK7, MKK9, MKS1, MLH1, MLO1, MLO13, MLO3, MLO5, MLO8, MLP423, MLS, MMD1, mMDH1,
MMH-1, MMP, MMZ3, MNP, MOL1, MOP10, MOR1, MORF1, MORF6, MOS2, MOS6, MOT1, MOT2, MP, MPB2C, MPI7, MPK10, MPK17, MPK20, MPK3, MPK4, MPK6, MPL1, MPPBETA, MRB1,
MRD1, MRH2, MRH6, MRL7, MRLK, MRN1, MRPL11, MS3, MS5, MSBP1, mSFC1, MSH1, MSH3, MSH6, MSH7, MSI2, MSL4, MSL5, MSL6, MSR1, MSR2, MSRA5, MSRB3, MSRB4, MSRB7,
MSS1, MSS3, MST1, MT2A, MTA, MTHFR1, MTHFR2, mtHsc70-1, mtLPD1, mtLPD2, MTM1, MTM2, MTN1, MTO1, MTO2, MTO3, MTP11, MUB4, MUG7, MUM2, MUM4, MUR1, MUR3, MUR4, MURE,
MVD1, MVP1, MYB0, MYB1, MYB100, MYB101, MYB106, MYB109, MYB11, MYB112, MYB119, MYB12, MYB120, MYB122, MYB13, MYB14, MYB20, MYB22, MYB23, MYB25, MYB29, MYB3, MYB32, MYB33, MYB34,
MYB3R-5, MYB4, MYB41, MYB42, MYB43, MYB46, MYB4R1, MYB5, MYB52, MYB56, MYB61, MYB64, MYB65, MYB7, MYB70, MYB73, MYB77, MYB85, MYB87, MYB97, MYB99, MYBC1, MYBL2, MYBR1, MYC2,
MYC3, MYC4, NAC014, NAC015, NAC027, NAC028, NAC032, NAC038, NAC042, NAC044, NAC046, NAC047, NAC048, NAC049, NAC050, NAC058, NAC060, NAC061, NAC062, NAC066, NAC067, NAC070, NAC073, NAC075, NAC076,
NAC089, NAC095, NAC097, NAC102, NAC2, NADP-ME2, NADP-ME4, NAGK, NAGS1, NAGS2, NAKR2, NAKR3, NAM, NANA, NAP57, NAP7, NAR1, NARA5, NAT12, NAT7, NATA1, NAXT1, NBP35, NBR1, NCED2,
NCED3, NCED4, NCED5, NCED6, NCED9, NCRK, NCS1, NDA1, NDA2, NDL1, NDL2, NDL3, NDP1, NDPK2, NDT1, NEF1, NEK3, NEK6, NERD, NET2D, NET4B, NF-YA8, NF-YB11, NF-YB2, NF-YB3,
NF-YC1, NF-YC13, NF-YC4, NF-YC5, NF-YC6, NF-YC7, NF-YC8, NFS1, NFU1, NFU2, NFU4, NFXL2, NGA1, NGA2, NGA4, NHD1, NHL1, NHL12, NHL2, NHL25, NHL3, NHX5, NHX6, NIA1, NIA2,
NIC2, NIC3, NIG, NIMIN-2, NIP1;2, NIP4;2, NIP5;1, NIP6;1, NIP7;1, NIR1, NIT2, NIT4, NKS1, NLP7, NMNAT, NOA1, NodGS, NOF1, NOI, NOL, NOXY2, NOXY38, NP1, NP3, NPC1,
NPC2, NPC3, NPH3, NPL41, NPR1, NPR3, NPX1, NRAMP2, NRAMP3, NRAMP4, NRPA1, NRPA2, NRPB3, NRPB7, NRPD7, NRS/ER, NRT1.1, NRT1.6, NRT1.7, NRT1.8, NRT2.3, NRT2.4, NRT2.5, NRT2.6, NRT2.7,
NS1, NS2, NSH3, NSH4, NSI, NSP2, NSP4, NST-K1, NST1, NTF2A, NTL, NTL9, NTM1, NTMC2T2.1, NTMC2T4, NTMC2T5.2, NTRA, NTRB, NTRC, NTT, NUA, NUB1, NUDT11, NUDT12, NUDT21,
NUDT4, NUDX1, NUDX19, NUDX23, NUDX25, NUDX26, NUDX27, NUP1, NVL, NYE1, OASB, OBE1, OBP1, OBP3, OBP4, OCT2, OCT3, OCT4, OCT5, OCT6, OEP16-1, OEP16-3, OEP37, OEP6, OEP7,
OFP1, OFP11, OFP12, OFP13, OFP14, OFP15, OFP16, OFP6, OFP7, OGG1, OLEO2, OLEO4, OMR1, OMTF3, OPCL1, OPR1, OPR3, OPS, OPT1, OPT4, OPT6, OPT8, ORA47, ORC6, ORG1,
ORG4, ORP1A, ORP1C, ORP1D, ORP3B, ORTHL, OSM34, OTC, OTLD1, OTP43, OTP51, OTP86, OTS2, OVA6, OVA9, OXA1, OXA1L, OXS2, OZF1, P1R1, P1R3, p24delta5, P58IPK, P5CS1, PA2,
PA200, PAA1, PAA2, PAB2, PAB3, PAB4, PAB5, PAB6, PAB7, PAB8, PABN1, PAC, PAD1, PAD2, PAD4, PAI2, PAKRP1, PAL1, PAL2, PAL3, PAL4, PANB2, PANC, PAO1, PAO3,
PAO5, PAP15, PAP2, PAP21, PAP22, PAP23, PAP25, PAP3, PAP8, PAPS3, PAR1, PARC6, PARVUS, PATL2, PBC1, PBC2, PBD2, PBP1, PBRP, PBS3, PCFS4, PCK1, PCK2, PCL1, PCN,
PCR1, PCS1, PD1, PDC2, PDC3, PDCB3, PDCB4, PDCB5, PDE135, pde191, PDE247, PDE320, PDE331, PDE334, PDF1.4, PDF1.5, PDF1A, PDIL1-3, PDIL1-6, PDLP1, PDLP2, PDLP3, PDLP6, PDLP7, PDLP8,
PDS1, PDX1.1, PDX1.2, PDX2, PE11, pEARLI4, PELPK1, PELPK2, PEN2, PEN3, PEP, PEPKR2, PER64, PERK1, PERK11, PERK12, PERK13, PERK14, PERK15, PERK2, PERK3, PERK4, PERK5, PERK6, PERK7,
PERK8, PERK9, PES2, PETE1, PEX11C, PEX5, PEX6, PEX7, PFA-DSP2, PFA-DSP4, PFC1, PFD3, PFI, PFK2, PFK4, PFK5, PFN2, PFS2, PFT1, PG1, PG2, PGA4, PGDH, PGIP1, PGIP2,
PGK1, PGL1, PGL2, PGL34, PGL5, PGM, PGP1, PGP10, PGPS2, PGSIP3, PGSIP5, PHB3, PHB4, PHI-1, PHO1, PHOT1, PHOT2, Phox1, Phox2, Phox4, PHR1, PHR2, PHS1, PHT1;5, PHT1;6,
PHT1;7, PHT1;8, PHT1;9, PHT3;1, PHT4;1, PHT4;2, PHT4;3, PHYA, PHYB, PHYD, PI-4KBETA2, PI4K GAMMA 1, PI4K GAMMA 7, PIA1, PID, PID2, PIF3, PIF4, PIL1, PIL5, PIN1, PIN3, PIN4, PIN5, PIN6,
PIN7, PIP1;4, PIP2;4, PIP2;5, PIP2;8, PIP2A, PIP2B, PIP2E, PIP3, PIP5K5, PIP5K6, PIRL1, PIRL8, PIRL9, PIS2, PK3, PKP-ALPHA, PLA-I{beta]2, PLA-I{gamma}1, PLA2-ALPHA, PLA2-BETA, PLA2A, PLAT2, PLAT3, PLC1,
PLC5, PLC8, PLC9, PLDBETA1, PLDDELTA, PLDP2, PLIM2a, PLL1, PLL2, PLL4, PLL5, PLP3a, PLP3b, PLP5, PLP6, PLP8, PLP9, PLPB, PLR1, PLSP1, Plsp2A, PLT2, PMAT1, PMAT2, PMD1,
PMD2, PME1, PME2, PME3, PME38, PME44, PME61, PMEPCRA, PMEPCRF, PMH1, PMH2, PMI1, PMI15, PMM, PMP, PMR6, PMS1, PMSR2, PMT1, PMT2, PMT5, PMT6, PNC1, PNM1, PnsB1,
PnsL2, POLGAMMA2, Pol{lambda}, POM1, POP1, POR, POR C, PORB, PP2-A14, PP2-A15, PP2-A3, PP2-B1, PP2-B11, PP2-B15, PP2A-1, PP2A-2, PP2C5, PP2C52, PP2CA, PP2CG1, PP7, PPa4, PPC1, PPC3, PPCK1,
PPCK2, PPD6, PPDK, pPLAIIIbeta, PPOX, PPR2, PPT2, PPX1, PR4, PR5, PR5K, PRA1.B1, PRA1.B2, PRA1.B3, PRA1.B4, PRA1.B6, PRA1.E, PRA1.F4, PRA1.G1, PRA1.G2, PRA1.H, PRA7, PRA8, PREP1, PREP2,
PRF1, PRF3, PRF5, PrfB3, PRHA, PRK6, PRL1, PRMT10, PRMT11, PRORP1, PRORP2, ProT3, PRP2, PRP4, PRR5, PRS3, PRX52, PRXR1, PS1, PSAD-1, PSAD-2, PSAE-1, PSAE-2, PSAH-1, PSAH2,
PSAT, PSAT1, PSB27, PSBO1, PSBO2, PSBP-1, PSBP-2, PSBQ-2, PSBQA, PSBR, PSBW, PSBY, PSD1, PSD2, PSD3, PSF1, PSY1, PTAC13, PTAC14, PTAC16, PTAC17, PTAC5, PTAC9, PTB1, PTL,
PTP1, PTR1, PTR5, PUB12, PUB15, PUB18, PUB23, PUB24, PUB25, PUB26, PUB29, PUB38, PUB39, PUB43, PUB45, PUB49, PUB9, PUM13, PUM20, PUM3, PUM4, PUMP1, PUP1, PUP10, PUP14,
PUP2, PUP4, PUT2, PUT4, PUT5, PUX5, PWP2, PXY, PYD1, PYD4, PYL11, PYL12, PYL13, PYL2, PYL3, PYL4, PYL5, PYL6, PYL7, PYR1, PyrD, QKY, QUA1, QUA3, QWRF2,
QWRF4, QWRF6, QWRF7, QWRF9, RAB11c, RAB18, RAB28, RAB8C, RABA1e, RABA1g, RABA2b, RABA3, RABA5b, RABA5d, RABA5E, RABA6b, RABB1a, RABB1C, RABE1e, RABG3c, RABH1a, RABH1d, RACK1B_AT, RACK1C_AT, RAD23A,
RAD23B, RAD23C, RAD4, RAD51D, RAD52-2, RAD9, RALF23, RALFL22, RALFL24, RALFL25, RALFL33, RALFL34, RanBPM, RAP2.1, RAP2.10, RAP2.12, RAP2.4, RAP2.6, Rap2.6L, RAP2.7, RAP2.9, RAPTOR1, RAPTOR2, RAS1, RAT5,
RAV1, RAV2, RBE, RBL1, RBL14, RBL3, RBOH F, RBOHD, RBP31, RBP45A, RBP45B, RBP47C, RBP47C', RBR1, RCA, RCAR1, RCAR3, RCD1, RCF3, RCI2B, RD2, RD21A, RD22, RDM4, RDUF1,
RDUF2, RE2, RECA1, RECA2, RECQ4A, RECQL2, REF6, REM1, REN1, REP, RER1, REV, REV3, RFC2, RFC3, RFO1, RGA1, RGF6, RGL1, RGL2, RGL3, RGP1, RGP2, RH1, RH36,
RH39, RH8, RHA1, RHA1A, RHA2A, RHA2B, RHA3A, RHA3B, RHC2A, RHD2, RHL1, RHL2, RHL41, RHON1, RHS12, RHS17, RHS8, RIBA2, RIC3, RIC6, RIC7, RIE1, RIN1, RIN3, RING,
RING1, RKF3, RKL1, RKP, RL6, RLK, RLK1, RLK4, RLK902, RLM3, RLP15, RLP20, RLP23, RLP26, RLP27, RLP32, RLP33, RLP45, RLP51, RLT2, RMF, RNS1, ROC1, ROC3, ROD1,
ROF1, ROH1, ROL5, ROP1, ROP9, ROPGEF1, ROPGEF11, ROPGEF12, ROPGEF4, ROPGEF5, ROS3, ROT3, ROXY1, ROXY2, RP1, RP2, RPA1A, RPA32B, RPA70C, RPI2, RPK1, RPL, RPL12-A, RPL15, RPL24A,
RPL3B, RPN1A, RPS15AD, RPS17, RPS2, RPS4, RPS5A, RPSAb, RPT1A, RPT2, RPT2a, RPT2b, RR1, RRA3, RRP4, RRP41, RRP41L, RS2Z32, RS31a, RSH2, RSH4, RSL1, RSR4, RSW10, RSW3,
RSZ22, RTE1, RTFL8, RTL2, RTNLB13, RTNLB3, RTV1, RUP1, RUP2, RUS1, RWA2, RXF26, RXW8, SADHU1-1, SADHU1-2, SADHU1-3, SADHU10-1, SADHU4-1, Sadhu4-2, SADHU7-1, SAG13, SAG20, SAG21, SAG29, SAHH2,
SAM-2, SAMBA, SAP, SAP7, SAPX, SAR1, SAR2, SAR3, SARD1, SAUR21, SAUR26, SAUR28, SAUR29, SAUR9, SBE2.1, SBE2.2, SBI1, SBP1, SBP2, SBP3, SBT1.3, SBT3.3, SBT3.5, SBT4.12, SBT4.13,
SBTI1.1, SCAMP2, SCAR2, SCL3, SCL8, SCO2, SCO3, SCP2, scpl18, scpl23, scpl25, SCPL34, scpl35, scpl39, scpl40, scpl48, SCPL7, SCR, SCRL11, SCRL21, SD2-5, SD3, SDG14, SDG20, SDG21,
SDH2-1, SDH2-2, SDH4, SDH8, SDHAF2, SDN2, SDP1-LIKE, SDP6, SDR3, SDR5, SDT, SE, SEC15A, SEC15B, SEC3B, SEC5B, SEC6, SEF, SEH, SELT, SEP2, SERAT1;1, SERAT2;1, SERAT2;2, SERK4,
SERPIN1, SETH5, SETH6, SFC, SFR2, SGP2, SGR5, SGR9, SGT, SHA, SHH2, SHI, SHM1, SHM4, SHN1, SHN2, SHN3, SHR, SHS1, SHV2, SHW1, SHY2, SIB1, SIEL, SIG2,
SIK1, SIM, SIP1, SIP1;2, SIP1A, SIP2, SIP3, SIP4, SIR, SIRANBP, SIRB, SK13, SK19, SK20, SK21, SK32, SK4, SKIP16, SKIP2, SKIP6, SKOR, SKS1, sks10, sks11, sks12,
sks13, sks14, sks15, sks17, sks3, sks5, SKS6, sks9, SLD1, SLD2, SLK1, SLOMO, SLP1, SLP2, SLY2, smB, SMT2, SMT3, SNC1, SNF7.1, SNOR77, SNRK2-8, SNRK2.3, SNRK2.5, SNX2a,
SNX2b, SOB3, SOB5, SOBIR1, SOL1, SOM, SON1, SOS2, SOS5, SOT12, SOUL-1, SP1L2, SP1L4, SPA2, SPC98, SPD1, SPDS1, SPDS3, SPHK2, SPL, SPL1, SPL12, SPL2, SPL8, SPL9,
SPPL2, SPPL5, SPR1, SPT, SPT16, SPX3, SPX4, SPY, SQD1, SQE2, SQE3, SQE6, SQP1, SR1, SRC2, SRF5, SRF6, SRF7, SRF8, SRO1, SRO2, SRO3, SRO5, SRP3, SRPK4,
SRS5, SRS6, SRS7, SS2, SS3, SSI2, SSL2, SSL3, SSP5, SSR16, ST2A, STE1, STH, STIPL1, STL2P, STN8, STO, STOMAGEN, STP1, STP12, STP6, STR16, STT3A, STY1, STY2,
STY46, STY8, STZ, SUC1, SUC2, SUC5, SUC6, SUC7, SUE4, SUFE2, SULTR1;3, SULTR2;1, SULTR3;1, SULTR3;2, SUN1, SUN2, SURF1, SUS1, SUS2, SUS3, SUT2, SUT4, SUVH2, SUVH5, SUVR2,
SUVR4, SVL2, SVP, SVR1, SVR7, SWA1, SWAP70, SWEET12, SWEET13, SWEET9, SWI1, SWI3B, SWI3C, SYD, SYN1, SYNC1, SYNC3, SYP122, SYP31, SYP32, SYP42, SYP61, SZF1, TAA1, TAAC,
TAF11b, TAF12, TAF13, TAF15b, TAF2, TAFII15, TAG1, TAP38, TAPX, TAR1, TAS1A, TAS1B, TAS1C, TASIR-ARF, TAT3, TBL11, TBL12, TBL13, TBL16, TBL19, TBL2, TBL23, TBL24, TBL27, TBL28,
TBL32, TBL33, TBL37, TBL38, TBL41, TBL45, TBL5, TBL8, TCP1, TCP10, TCP11, TCP14, TCP15, TCP17, TCP2, TCP3, TCP4, TCP8, TCP9, TDT, TED3, TED4, TED7, TEL1, TEL2,
TEM1, TET12, TET14, TET15, TET2, TET3, TET6, TET7, TET9, TFIIB, TFIIS, TFL2, TGA1, TGA4, TH1, TH7, TH8, THA2, THAS1, THE1, THFS, THH1, THO5, THX, TIC,
TIC110, Tic20-II, TIC21, Tic22-IV, TIC55-II, TIF3B1, TIFY8, TIM, TIM13, TIM17-1, TIM44-1, TIM44-2, TIM50, TINY2, TIP, TIP1;3, TIP2, TIP2;2, TIP3;1, TIP4;1, TIR1, TKL, TL29, TLP-3, TLP1,
TLP11, TLP2, TLP5, TLP7, TLP8, TLP9, TMAC2, TMKL1, TMM, TMN1, TMO6, TMT2, TOC1, TOC159, TOC33, TOC64-III, TOC64-V, TOC75-III, TOE3, TOM20-2, TOM22-I, TOM22-V, TOM3, TOM40, TOM6,
TOP3A, TOPII, TOPP7, TOR, TOR1, TOZ, TPK4, TPLATE, TPP2, TPPB, TPPE, TPPF, TPPG, TPPH, TPPI, TPR1, TPR12, TPR2, TPR3, TPS03, TPS10, TPS11, TPS12, TPS8, TPX1,
TPX2, TRE1, TRFL5, TRM10, TRM11, TRM21, TRM22, TRM25, TRM27, TRM33, TRM34, TRM9, TRN1, TROL, TRP1, TRS120, TRX z, TRX-M4, TRX3, TRX5, TRXF1, TRY, TSB1, TSB2, TSC10B,
TSD2, TSK, TSPO, TT12, TT4, TT5, TT7, TT8, TTA1, TTA2, TTG1, TTL1, TTL3, TTL4, TTN1, TUA1, TUA5, TUB4, TUB8, Tudor1, U11/U12-31K, U2.7, U2AF35B, U3B, U49.1,
U6-1, UBA2A, UBC12, UBC19, UBC32, UBC4, UBC9, UBL5, UBP17, UBP18, UBP19, UBP1A, UBP2, UBP23, UBP25, UBP5, UBP6, UBQ14, UCC2, UCC3, UCH1, UCN, UCNL, UCP5, UDG4,
UFO, UGD3, UGE2, UGP1, UGT71B1, UGT71B5, UGT71B6, UGT71B8, UGT71C1, UGT71C2, UGT71C5, UGT72B3, UGT72E1, UGT72E2, UGT72E3, UGT73B3, UGT74D1, UGT74F2, UGT75B1, UGT75B2, UGT78D1, UGT78D2, UGT78D3, UGT80B1, UGT84A2,
UGT84A3, UGT84A4, UGT84B2, UGT85A3, UGT85A4, UGT85A5, UGT85A7, UGT87A2, UGT88A1, UGT89B1, UKL2, ULP1D, UMAMIT10, UMAMIT11, UMAMIT16-psi, UMAMIT19, UMAMIT2, UMAMIT20, UMAMIT21, UMAMIT30, UMAMIT33, UMAMIT36, UMAMIT40, UMAMIT43-psi, UMAMIT44,
UMAMIT45, UMAMIT46, UMAMIT6, UMAMIT7, UMAMIT9, UNE1, UNE10, UNE12, UNE17, UNE18, UNE2, UNE6, UNE7, UNE9, UNG, UP6, UPL2, UPL5, UPL6, UPM1, USP, UTR1, UVR8, UXS1, VAD1,
VAP27-2, VAR3, VCR, VDAC4, VEL1, VEP1, VFB1, VFB3, VGD1, VGDH1, VGDH2, VGT1, VHA-A, VHA-A1, VHA-A3, VIK, VIM1, VIM5, VIP1, VIP5, VIT1, VLN3, VLN4, VPS2.1, VPS24.2,
VPS35B, VPS35C, VPS46.2, VSR1, VSR4, VTC2, VTC4, VTC5, VTE5, WAG1, WAG2, WAK4, WAKL1, WAKL2, WAKL3, WAKL5, WAT1, WAVH1, WAVH2, WCRKC1, WDR5a, WDR5b, WEB1, WES1, WHY1,
WIH1, WIN1, WIP3, WNK1, WNK10, WOX1, WOX10, WOX12, WOX13, WOX7, WOX8, WPP1, WPP2, WPP3, WR3, WRKY11, WRKY14, WRKY15, WRKY18, WRKY2, WRKY22, WRKY23, WRKY24, WRKY26, WRKY27,
WRKY28, WRKY3, WRKY30, WRKY35, WRKY38, WRKY40, WRKY42, WRKY47, WRKY48, WRKY49, WRKY55, WRKY57, WRKY58, WRKY59, WRKY6, WRKY61, WRKY65, WRKY69, WRKY7, WRKY70, WRKY72, WRKY75, WRKY8, WSD1, WUS,
WVD2, XBAT33, XCT, XDH1, XERICO, XF1, XIA, XIB, XIP1, XK-2, XLG2, XPB2, XPO1A, XRCC2, XRCC3, XRN2, XRN3, XSP1, XT1, XT2, XTH14, XTH15, XTH20, XTH24, XTH28,
XTH29, XTH30, XTH31, XTH32, XTH4, XTH6, XTH7, XTH8, XW6, XXT3, XXT5, XYL1, XYL4, XYP1, Y14, YAB3, YAO, YCF37, YKT61, YLMG1-1, YLS2, YLS5, YLS8, YLS9, YSL6,
YSL8, YUC1, YUC3, YUC4, YUC5, YUC6, YUC7, YUC8, YUC9, ZAT11, ZAT6, ZCF61, ZEU1, ZF1, ZF14, ZF2, ZF3, ZFHD1, ZFN3, ZFP1, ZFP10, ZFP3, ZFP5, ZFP8, ZFWD1,
ZIP10, ZIP11, ZIP12, ZIP2, ZIP3, ZIP4, ZIP5, ZIP6, ZIP8, ZW9, ZWI, ZYP1b

Transcription factor: AT1G71450
